TYW5
Homo sapiens, miEAA, NPInter mature

microRNAs (22):
hsa-miR-145-3p hsa-miR-424-5p hsa-miR-339-5p hsa-miR-503-3p hsa-miR-487a-3p hsa-miR-195-3p hsa-miR-154-3p hsa-miR-136-3p hsa-miR-15b-5p hsa-miR-103a-2-5p hsa-miR-433-3p hsa-miR-10b-3p hsa-miR-582-3p hsa-miR-10a-3p hsa-miR-493-5p hsa-miR-5688 hsa-miR-495-3p hsa-miR-361-3p hsa-miR-497-3p hsa-miR-5195-3p hsa-miR-16-1-3p hsa-miR-668-3p
